positive regulation of neurogenesis (GO:0050769)
Danio rerio, FishEnrichr library GO Biological Process GeneRIF Predicted zscore

Set type: genes predicted for the term from their co-expression with genes already linked to it

Genes (90):
pcna, tdgf1, ssrp1a, hes1, barx1, ccnd1, cdk2, ccm2, pnrc2, gspt1l, has2, dlx2a, pip5k1aa, hes3, llgl1, rnpc3, cnot8, plrg1, unga, foxi1, grem2b, dhfr, chrd, dkc1, uhrf1,
lft1, sox19a, foxh1, larp7, ezh2, ncapd2, racgap1, nr2f1b, med24, desi2, dvl2, nucleolin, ddx39ab, cdc25b, tbxta, fzd7a, sae1, lbr, ncaph, nog1, cenpw, ctnnb2, smad5, nolc1, gdf3,
cdt1, pou5f3, nanog, asb11, apela, ctcf, fbl, esco2, stm, fgf3, elavl1a, rac1a, sox11a, cfdp1, gna13b, dtl, snu13b, chd7, tor1, slc43a1a, rad21a, sox11b, sfrp1a, pbx4, vangl2,
ccne1, ctnna1, bmp7a, ror2, snai1a, znfl1, hcfc1a, snw1, akap12b, kif7, vrtn, smarca4a, sall4, tbx16, etv5b
